Hyperechogenic kidneys
Homo sapiens, Human Phenotype Ontology gene annotations

An increase in amplitude of waves returned in ultrasonography of the kidney, which is generally displayed as increased brightness of the signal.

Identifier: HP:0004719
Synonyms: Echogenic kidneys; Increased echogenicity of the renal parenchyma
Parent terms: is a Abnormal renal echogenicity

Genes with this phenotype in their diseases (41):
- PIGY (phosphatidylinositol glycan anchor biosynthesis class Y): hyperphosphatasia with impaired intellectual development syndrome 6 (OMIM:616809, 1/2)
- SARS2 (seryl-tRNA synthetase 2, mitochondrial): hyperuricemia-pulmonary hypertension-renal failure-alkalosis syndrome (OMIM:613845, 2/2)
- CILK1 (ciliogenesis associated kinase 1): Cranioectodermal dysplasia 6 (OMIM:621337, 4/5); endocrine-cerebro-osteodysplasia syndrome (OMIM:612651)
- XPNPEP3 (X-prolyl aminopeptidase 3): nephronophthisis-like nephropathy 1 (OMIM:613159, 5/5)
- FBXO22 (F-box protein 22): Tayoun-Maawali syndrome (OMIM:621184, 3/4)
- RNU7-1 (RNA, U7 small nuclear 1): Aicardi-Goutieres syndrome 9 (OMIM:619487, 1/16)
- SLC30A9 (solute carrier family 30 member 9): psychomotor regression-oculomotor apraxia-movement disorder-nephropathy syndrome (OMIM:617595, 4/4)
- IFT56 (intraflagellar transport 56): biliary, renal, neurologic, and skeletal syndrome (OMIM:619534, 2/6)
- IFT43 (intraflagellar transport 43): short-rib thoracic dysplasia 18 with polydactyly (OMIM:617866, 1/2)
- CSPP1 (centrosome and spindle pole associated protein 1): Joubert syndrome 21 (OMIM:615636, occasional); Joubert syndrome with Jeune asphyxiating thoracic dystrophy (ORPHA:397715, frequent)
- NSD2 (nuclear receptor binding SET domain protein 2): Rauch-Steindl syndrome (OMIM:619695, 1/3)
- SEC61A1 (SEC61 translocon subunit alpha 1): hyperuricemic nephropathy, familial juvenile type 4 (OMIM:617056, 1/1)
- TULP3 (TUB like protein 3): hepatorenocardiac degenerative fibrosis (OMIM:619902, 6/14)
- TMEM67 (transmembrane protein 67): Senior-Boichis syndrome (ORPHA:84081, frequent)
- NEK8 (NIMA related kinase 8): polycystic kidney disease 8 (OMIM:620903, 1/1)
- TBX18 (T-box transcription factor 18): congenital anomalies of kidney and urinary tract 2 (OMIM:143400, 1/12)
- PSKH1 (protein serine kinase H1): cholestasis, progressive familial intrahepatic, 13 (OMIM:620962, 3/5)
- CRB2 (crumbs cell polarity complex component 2): ventriculomegaly-cystic kidney disease (OMIM:219730, 2/6)
- LAMB2 (laminin subunit beta 2): Pierson syndrome (OMIM:609049, 4/4)
- C1GALT1C1 (C1GALT1 specific chaperone 1): hemolytic uremic syndrome, atypical, 8, with rhizomelic short stature (OMIM:301110, 1/1)
- UMOD (uromodulin): familial juvenile hyperuricemic nephropathy type 1 (OMIM:162000, 4/23)
- KIAA0586 (KIAA0586): Joubert syndrome with Jeune asphyxiating thoracic dystrophy (ORPHA:397715, frequent)
- BICC1 (BicC family RNA binding protein 1): renal dysplasia, cystic, susceptibility to (OMIM:601331)
- TCTN2 (tectonic family member 2): Meckel syndrome 8 (OMIM:613885, 1/5)
- COG6 (component of oligomeric golgi complex 6): COG6-congenital disorder of glycosylation (OMIM:614576, 1/6)
- ROBO1 (roundabout guidance receptor 1): neurooculorenal syndrome (OMIM:620305, 5/6)
- PKHD1 (PKHD1 ciliary IPT domain containing fibrocystin/polyductin): polycystic kidney disease 4 (OMIM:263200, 9/16)
- DZIP1L (DAZ interacting zinc finger protein 1 like): polycystic kidney disease 5 (OMIM:617610, 7/7)
- DCDC2 (doublecortin domain containing 2): Senior-Boichis syndrome (ORPHA:84081, frequent); nephronophthisis 19 (OMIM:616217, 1/2)
- PBX1 (PBX homeobox 1): congenital anomalies of kidney and urinary tract syndrome with or without hearing loss, abnormal ears, or developmental delay (OMIM:617641)
- INVS (inversin): nephronophthisis 2 (OMIM:602088)
- KIF14 (kinesin family member 14): microcephaly 20, primary, autosomal recessive (OMIM:617914, very rare)
- ACTN4 (actinin alpha 4): focal segmental glomerulosclerosis 1 (OMIM:603278, 1/1)
- MED16 (mediator complex subunit 16): Guillouet-Gordon syndrome (OMIM:621220, 1/1)
- EXOC3L2 (exocyst complex component 3 like 2): brain malformation renal syndrome (OMIM:620943, 2/2)
- MYOCD (myocardin): megabladder, congenital (OMIM:618719, 2/14)
- CC2D2A (coiled-coil and C2 domain containing 2A): COACH Syndrome 2 (OMIM:619111, 1/1)
- FOCAD (focadhesin): liver disease, severe congenital (OMIM:619991, 1/14)
- PDCD6IP (programmed cell death 6 interacting protein): microcephaly 29, primary, autosomal recessive (OMIM:620047, 1/2)
- OAS2 (2'-5'-oligoadenylate synthetase 2): autoimmune interstitial lung, joint, and kidney disease (OMIM:621409, 1/1)
- REN (renin): familial juvenile hyperuricemic nephropathy type 2 (OMIM:613092)
